Gene list: axon
Species: Homo sapiens
Database: Harmonizome dataset GO Cellular Component Annotations 2025
Description: The long process of a neuron that conducts nerve impulses, usually away from the cell body to the terminals and varicosities, which are sites of storage and release of neurotransmitter. (Gene Ontology, GO_0030424)
Link: http://amigo.geneontology.org/amigo/term/GO:0030424
Set type: cellular component
Association: gene-cellular component associations from curated gene annotations
Measurement: association by literature curation

Genes (218):
SEPTIN14 HCN4 CDK5 SETX PARK7 CD2AP ATP1A3 SSNA1 CNTN1 SRCIN1 BOC ELAVL4 OMP MYPN RET IQGAP1 MAPT PTPRS CPT1C ROBO4 LZTS1 SEMA3A ATP2B3 LRRTM1 KCNA4
GRM2 CNTN6 BSN CPNE6 ALDH1A1 SLC38A7 UHMK1 TH MAPK8IP3 NEXN KCNC2 SACS GHRL NGF GSK3A SYT2 TMEM108 ADAM22 VIM SYAP1 NTF4 SYT5 NEFM SLC8A1 PINK1
MYO1D ATCAY ADGRL1 POTEE TGFB2 SLC6A1 PRKAA2 MAP6 POTEF DSCAM SEMA6A MAP4 KCNB1 DTNBP1 DST SCN8A FGF13 ALCAM PTPRU FEZ2 INSRR LDLRAP1 IGF1R CTNNA2 MAP7
CD200 KIF13B NRP2 SPG11 NTF3 PCLO GRM3 NCDN SCN9A FMR1 DSCAML1 SNCA LRRK2 ADGRL3 CNTN5 KIF1B PRKAA1 PKN1 IGSF9 DAB2IP CNTN4 PLEKHG5 SLC6A2 MMP12 MAPK8
SEPTIN4 KCNA2 SPAST RAB3A SLC5A7 L1CAM ACTG1 SLC6A3 SLC1A1 SCN11A POTEJ ATP7A CDK5R1 NFASC DIP2B ZC3H14 RIN3 BDNF CNTF CALCR METAP1 C4A APP MUL1 NRCAM
OLFM1 LRP2 SYT12 EMB COBL CCSAP VSTM5 NTRK3 RORA COMT SYT1 DYRK1A RIPK2 CIB1 DCTN1 ATOH7 HCN3 BIN1 KIRREL3 NTRK2 KIF1C RTN4RL2 IGHMBP2 SLC6A4 HDAC6
BAG2 ACTBL2 EPHA5 SYT4 GARS1 NPTN PRPH2 STAT1 CNTN2 GPER1 GSK3B SCN10A MAP1B AZIN2 SCN2A NRP1 NEFH ZFYVE27 SLC4A8 SYT8 PTK7 NFIB MTMR2 HMCN2 SLC8A2
NTRK1 SLC8A3 TUBB3 CLDN11 CALB1 KIF1A SLC18A2 LLGL1 BSG SYT7 KCNA3 MYOT HCN1 RAB5A UNC80 INSR DHX36 CNTNAP2 PPT1 HCN2 MAP9 TAOK2 OPRM1 NEFL PALLD
EPHB2 PRSS12 FYCO1 DOCK7 RNF6 GRIK3 ROBO3 ADCY8 NF1 ZPR1 SYT13 POTEI GRM7 ACTL8 DRD2 SHTN1 EPHA4 ACADM
